Organism: Sus scrofa
Source: Gene Ontology annotations
Aspect: molecular function
Evidence codes: IBA biological aspect of ancestor; IEA electronic annotation

Genes annotated directly (1):
- UGCG: enables, IEA; IBA

GO term: ceramide glucosyltransferase activity
Catalysis of the reaction: an N-acylsphing-4-enine + UDP-alpha-D-glucose = a beta-D-glucosyl-(1<->1')-N-acylsphing-4-enine + H+ + UDP.
Identifier: GO:0008120
Parent terms: is a UDP-glucosyltransferase activity
